GO term: actin filament bundle assembly
Species: Candida albicans SC5314
Database: Gene Ontology annotations
Description: The assembly of actin filament bundles; actin filaments are on the same axis but may be oriented with the same or opposite polarities and may be packed with different levels of tightness.
Identifier: GO:0051017
Parent terms: is a cellular component assembly; is a actin filament bundle organization
Child terms with annotated genes: parallel actin filament bundle assembly (1)
Aspect: biological process
Evidence codes: IBA biological aspect of ancestor; IEA electronic annotation

Genes annotated directly (5):
- BNR1 (Bnr1p): involved in, IBA
- CAALFM_C204850CA (uncharacterized protein): involved in, IBA
- ABP2 (Abp2p): acts upstream of or within, IEA | involved in, IBA
- BNI1 (formin): involved in, IBA
- SAC6 (fimbrin): acts upstream of or within, IEA | involved in, IBA

Further genes annotated to more specific terms (1):
MYO2
